Set: Facial Pain
Species: Homo sapiens
Database: Harmonizome dataset DisGeNET Gene-Phenotype Associations
Link: https://www.disgenet.org/browser/0/1/0/C0015468
Set type: phenotype
Association: gene-phenotype associations curated from genetic association studies
Measurement: genetic association by data aggregation from genome-wide association and other genetic association studies

Genes (7):
FDPS FES GAD1 IL1B NARS1 PENK SPNS1
